muscle organ development
Homo sapiens, Harmonizome dataset GO Biological Process Annotations 2023

The process whose specific outcome is the progression of the muscle over time, from its formation to the mature structure. The muscle is an organ consisting of a tissue made up of various elongated cells that are specialized to contract and thus to produce movement and mechanical work. (Gene Ontology, GO_0007517)

Link: http://amigo.geneontology.org/amigo/term/GO_0007517
Set type: biological process
Association: gene-biological process associations from curated gene annotations
Measurement: association by literature curation

Genes (59):
MYF5, TBX1, SGCE, MYH6, TCF21, LOC101929726, DES, MAPK12, UTRN, TRIM72, COL6A3, SMTN, TAGLN, CAV3, FHL1, MYOD1, CHODL, MEF2A, FKTN, EGR3, CHD2, SGCG, FXR1, HBEGF, VAMP5,
CXCL10, MEF2D, DMD, EVC, FHL3, COPRS, SGCD, ZBTB42, SPEG, SRI, NEB, MYH3, ITGA7, CACNA1H, CAPN3, ITGB1BP2, ITGA11, SGCA, MSTN, IGF1, BORCS8-MEF2B, MKX, TCF12, LARGE1, POPDC1,
TEAD4, LAMA2, KY, SOX6, ANKRD2, MEF2C, POU6F1, CTF1, EMD
